# signaling receptor inhibitor activity (GO:0030547)

Organism: Mus musculus
Source: miEAA, GO Annotations indirect mature

microRNAs (5):
mmu-miR-1193-3p mmu-miR-128-3p mmu-miR-27a-3p mmu-miR-27b-3p mmu-miR-3470a
